Organism: Drosophila melanogaster
Source: Alliance of Genome Resources curated wild-type expression
Further genes annotated only to more specific terms: 1454

Genes expressed here (1):
- Edg84A (Ecdysone-dependent gene 84A): (prepupal stage P4(ii), in situ reporter) PMID:23137796

Structure: larval head
Any head of the larva.
Identifier: FBbt:00001730
Parent terms: is a head; is a larval tagma
Child terms with annotated genes: larval head segment (387); embryonic/larval mouth (7); cephalopharyngeal skeleton (12); larval brain (734); larval antenno-maxillary sensory complex (98); embryonic/larval head sense organ (166); embryonic/larval head nerve (16); pharyngeal muscle (493); larval cardiac outflow muscle (2)
